Organism: Homo sapiens
Source: miEAA, miRTarBase mature

microRNAs (5):
- hsa-miR-98-5p
- hsa-miR-320a-3p
- hsa-miR-124-3p
- hsa-miR-106b-5p
- hsa-miR-148b-3p

microRNA set: PDSS1
